SOX15 (SRY-box transcription factor 15)
Homo sapiens, ChEA3 tissue library, liver

Content: genes co-expressed with the factor in samples of this tissue

Co-expressed genes (300):
SLC9A1, ANXA1, TMEM240, MSLN, KCNN4, CABCOCO1, PPP2R1A, RARG, RPS2P55, GJB5, RP11-568A7.1, SAMTOR, SLC37A3, B3GNT9, WDR62, PWWP2B, C22orf23, PKP3, KRT18P50, CCDC160, PRR15, PORCN, TBC1D20, PITX3, KCTD1,
LL0XNC01-240C2.1, AC108448.2, CNN2P9, NECTIN4, PXN, MRRFP1, RPL29P19, MOXD1, SLC2A1, EIF5AP4, RP11-428P16.2, HRAS, MICALL1, ELOCP19, WNT5A, CDR2L, LYPD3, RP11-730A19.7, DEFT1P, BRAFP1, OR7E91P, ZNF416, LRRC56, PPP1R2P6, TENT5B,
PTGES, SMARCAL1, RP11-26H16.4, SLITRK6, MBOAT7, MAP7D1, GPR78, PHKA1, CHPF2, RP11-46A10.6, AC079325.5, ANKFN1, ELF4, RP11-163O19.8, NME2P1, RP11-807H22.6, PHF5A, ZNF425, RP11-392E22.3, TNS4, CERCAM, RP11-20O24.4, SERTAD3, SLC35E4, TBX18,
RP11-339B21.8, PKM, STYK1, GJB3, SLC1A5, NTF4, RPSAP54, MARVELD1, A2ML1, FBN1, TMEM43, ITGB6, CTA-963H5.5, SEMA3C, COL17A1, TMTC2, RP11-146F11.2, RPSAP61, GZF1, VGLL3, HMGA1P5, DMRTC1, CASQ1, CCDC80, TPBG,
JPH2, ATP2B4, C8orf58, RP11-152F13.10, BZW2, PTK7, COL5A1, CSRNP2, RECK, CDKN2B, GGTLC1, LAMA3, CTB-60B18.22, WWC3, NIPAL3, CCL1, RP4-706A16.3, RNF145, TMSB4XP1, IPPK, CHST14, CFAP300, MAP2K4P1, SNAI2, RP11-357K9.2,
CORO6, RPS11P5, RPL5P21, GRHL2, SNX12, RP11-700P18.2, EMILIN2, SLC27A6, KCNK7, RPL39P34, SOWAHD, SERPINB5, XXYLT1, UBE2V1P11, KRT17P1, GNG13, ESX1, RPUSD1, CCDC89, OR52B3P, OR2T5, UBASH3B, OR4F8P, TGM1, U51561.1,
CTD-2331H12.5, ADAMTS6, ZDHHC7, RP11-63K6.4, CGB7, DNAI3, RPL3P13, RIN1, ZBTB4, MXRA8, EPN3, TREX2, DSG3, ZNF474, ANXA8, OVOL2, PROM2, SLC25A5P2, SCEL, PRAG1, CTB-60B18.23, OR2T10, KAT5, FKBP9, PRSS44P,
ZNF17, RP11-565J7.1, MEIS3P1, NRK, TFCP2, KCTD4, ZDHHC5, CLEC18B, KRT223P, CACNA2D3, TES, MGAM, FABP5, ZBED2, ZNF488, KRT6A, KLF4, C6orf52, ERVV-1, CNPY4, L1TD1, HAGHL, RP11-51L5.2, GDPD3, TOR4A,
BBC3, HNRNPA1P63, ATF4, FUNDC2P4, PSG5, TEAD3, EIF4BP4, SEMA7A, DGKZP1, PKP1, CUEDC1, GAPDHP52, ANXA2, CTB-47B8.1, AP000349.1, AP000349.2, MNMIP1, TPT1P6, LDHAL6DP, ZYX, KRTAP2-3, ZBTB47, RP11-14K2.1, ACTR1A, AC009474.2,
DBIP2, PRELID2P1, OXSR1, DESI2, CTC-340A15.1, TRIP10, GNA12, LAYN, RP11-385D13.1, ZSCAN1, AC006026.1, UNC93B5, AMPD3, TXNP5, RPL5P12, CD248, CLXN, KANK4, KAZALD1, BCAS2P1, IVL, ZDHHC3, LAMC2, BAX, PAICSP5,
RP11-419N10.5, HPS6, AHNAK2, RP11-366M4.11, CITED2, KCNMB4, TP53I3, PHLDA3, SEMA5A, CTC-360J11.4, ZNF653, ANXA8L1, NEDD9, CCNK, FZD7, IRX2-DT, ALDOAP1, SRGAP2, MSLNL, OVCH2, SNX32, ZCCHC3, UPK3B, YIPF2, CYP26B1,
DBIL5P, RP11-585F1.8, ZNF321P, CCN1, FOXD4, NAT14, LIMK1, CLIC3, COL1A2, NACAD, THBD, CTC-441N14.4, PRRG1, STXBP6, YWHAQ, ALOXE3, RP11-147K6.1, TRIM6, DNASE2B, HNRNPUL2-BSCL2, TIMP3, NLGN2, UTF1, RGCC, PHETA2
